Organism: Mus musculus
Source: miEAA, miRWalk GO mature

microRNAs (4):
mmu-miR-124-3p, mmu-miR-145a-5p, mmu-miR-17-5p, mmu-miR-425-5p

microRNA set: GO0034236 protein kinase a catalytic subunit binding
